microRNA set: Sars virus
Species: Homo sapiens
Database: miEAA, MNDR precursor

microRNAs (415):
hsa-let-7b, hsa-let-7c, hsa-let-7d, hsa-let-7e, hsa-let-7g, hsa-let-7i, hsa-mir-100, hsa-mir-106a, hsa-mir-106b, hsa-mir-107, hsa-mir-10a, hsa-mir-10b, hsa-mir-1179, hsa-mir-1180, hsa-mir-1181, hsa-mir-1183, hsa-mir-1202, hsa-mir-1207, hsa-mir-122, hsa-mir-1224, hsa-mir-1227, hsa-mir-1228, hsa-mir-1229, hsa-mir-1231, hsa-mir-1234,
hsa-mir-1236, hsa-mir-1245a, hsa-mir-1245b, hsa-mir-1246, hsa-mir-1247, hsa-mir-1249, hsa-mir-1256, hsa-mir-1258, hsa-mir-125a, hsa-mir-126, hsa-mir-1260a, hsa-mir-1266, hsa-mir-127, hsa-mir-1271, hsa-mir-1273c, hsa-mir-1275, hsa-mir-1286, hsa-mir-1287, hsa-mir-1290, hsa-mir-1293, hsa-mir-1296, hsa-mir-1297, hsa-mir-1299, hsa-mir-1301, hsa-mir-1303,
hsa-mir-1305, hsa-mir-130a, hsa-mir-130b, hsa-mir-132, hsa-mir-1322, hsa-mir-1323, hsa-mir-133b, hsa-mir-134, hsa-mir-135b, hsa-mir-136, hsa-mir-137, hsa-mir-139, hsa-mir-140, hsa-mir-141, hsa-mir-142, hsa-mir-143, hsa-mir-144, hsa-mir-145, hsa-mir-1469, hsa-mir-146a, hsa-mir-146b, hsa-mir-1471, hsa-mir-147a, hsa-mir-147b, hsa-mir-148a,
hsa-mir-148b, hsa-mir-149, hsa-mir-150, hsa-mir-151a, hsa-mir-151b, hsa-mir-152, hsa-mir-154, hsa-mir-155, hsa-mir-15a, hsa-mir-15b, hsa-mir-17, hsa-mir-181c, hsa-mir-181d, hsa-mir-182, hsa-mir-1827, hsa-mir-183, hsa-mir-184, hsa-mir-185, hsa-mir-186, hsa-mir-187, hsa-mir-188, hsa-mir-18a, hsa-mir-18b, hsa-mir-1909, hsa-mir-190a,
hsa-mir-190b, hsa-mir-191, hsa-mir-1915, hsa-mir-192, hsa-mir-193a, hsa-mir-193b, hsa-mir-195, hsa-mir-196b, hsa-mir-197, hsa-mir-198, hsa-mir-199b, hsa-mir-19a, hsa-mir-200a, hsa-mir-200b, hsa-mir-200c, hsa-mir-202, hsa-mir-204, hsa-mir-205, hsa-mir-206, hsa-mir-208a, hsa-mir-208b, hsa-mir-20a, hsa-mir-20b, hsa-mir-21, hsa-mir-210,
hsa-mir-211, hsa-mir-2110, hsa-mir-212, hsa-mir-214, hsa-mir-215, hsa-mir-216a, hsa-mir-216b, hsa-mir-217, hsa-mir-22, hsa-mir-221, hsa-mir-222, hsa-mir-223, hsa-mir-224, hsa-mir-2355, hsa-mir-23a, hsa-mir-23b, hsa-mir-25, hsa-mir-26b, hsa-mir-27a, hsa-mir-27b, hsa-mir-28, hsa-mir-2861, hsa-mir-296, hsa-mir-297, hsa-mir-298,
hsa-mir-299, hsa-mir-29a, hsa-mir-29c, hsa-mir-300, hsa-mir-301a, hsa-mir-301b, hsa-mir-302a, hsa-mir-302b, hsa-mir-302c, hsa-mir-302d, hsa-mir-302e, hsa-mir-302f, hsa-mir-30a, hsa-mir-30b, hsa-mir-30d, hsa-mir-30e, hsa-mir-31, hsa-mir-3148, hsa-mir-3151, hsa-mir-3163, hsa-mir-3186, hsa-mir-3196, hsa-mir-32, hsa-mir-320a, hsa-mir-320e,
hsa-mir-323a, hsa-mir-323b, hsa-mir-324, hsa-mir-325, hsa-mir-326, hsa-mir-328, hsa-mir-330, hsa-mir-331, hsa-mir-335, hsa-mir-337, hsa-mir-338, hsa-mir-339, hsa-mir-33a, hsa-mir-33b, hsa-mir-340, hsa-mir-342, hsa-mir-345, hsa-mir-346, hsa-mir-34a, hsa-mir-34b, hsa-mir-34c, hsa-mir-361, hsa-mir-362, hsa-mir-363, hsa-mir-365a,
hsa-mir-365b, hsa-mir-367, hsa-mir-369, hsa-mir-370, hsa-mir-371a, hsa-mir-372, hsa-mir-373, hsa-mir-374a, hsa-mir-374b, hsa-mir-375, hsa-mir-376b, hsa-mir-376c, hsa-mir-377, hsa-mir-378a, hsa-mir-378b, hsa-mir-378c, hsa-mir-378e, hsa-mir-378f, hsa-mir-378g, hsa-mir-378h, hsa-mir-378i, hsa-mir-379, hsa-mir-381, hsa-mir-382, hsa-mir-383,
hsa-mir-384, hsa-mir-3940, hsa-mir-409, hsa-mir-410, hsa-mir-411, hsa-mir-421, hsa-mir-422a, hsa-mir-423, hsa-mir-424, hsa-mir-425, hsa-mir-4257, hsa-mir-429, hsa-mir-4306, hsa-mir-431, hsa-mir-432, hsa-mir-433, hsa-mir-448, hsa-mir-449a, hsa-mir-449b, hsa-mir-449c, hsa-mir-450b, hsa-mir-451a, hsa-mir-451b, hsa-mir-452, hsa-mir-454,
hsa-mir-455, hsa-mir-483, hsa-mir-484, hsa-mir-485, hsa-mir-487a, hsa-mir-487b, hsa-mir-488, hsa-mir-489, hsa-mir-490, hsa-mir-491, hsa-mir-492, hsa-mir-493, hsa-mir-494, hsa-mir-495, hsa-mir-497, hsa-mir-498, hsa-mir-499a, hsa-mir-499b, hsa-mir-500a, hsa-mir-500b, hsa-mir-501, hsa-mir-502, hsa-mir-503, hsa-mir-504, hsa-mir-505,
hsa-mir-506, hsa-mir-507, hsa-mir-508, hsa-mir-510, hsa-mir-511, hsa-mir-513b, hsa-mir-513c, hsa-mir-517a, hsa-mir-517c, hsa-mir-518b, hsa-mir-518c, hsa-mir-518e, hsa-mir-518f, hsa-mir-519b, hsa-mir-519c, hsa-mir-519d, hsa-mir-519e, hsa-mir-520a, hsa-mir-520b, hsa-mir-520c, hsa-mir-520d, hsa-mir-520e, hsa-mir-520f, hsa-mir-520g, hsa-mir-520h,
hsa-mir-522, hsa-mir-523, hsa-mir-524, hsa-mir-525, hsa-mir-526b, hsa-mir-527, hsa-mir-532, hsa-mir-539, hsa-mir-542, hsa-mir-544a, hsa-mir-544b, hsa-mir-545, hsa-mir-548b, hsa-mir-548c, hsa-mir-551a, hsa-mir-552, hsa-mir-557, hsa-mir-561, hsa-mir-564, hsa-mir-567, hsa-mir-569, hsa-mir-570, hsa-mir-571, hsa-mir-572, hsa-mir-574,
hsa-mir-575, hsa-mir-577, hsa-mir-582, hsa-mir-583, hsa-mir-584, hsa-mir-589, hsa-mir-590, hsa-mir-591, hsa-mir-592, hsa-mir-593, hsa-mir-595, hsa-mir-596, hsa-mir-598, hsa-mir-599, hsa-mir-600, hsa-mir-601, hsa-mir-602, hsa-mir-603, hsa-mir-605, hsa-mir-608, hsa-mir-610, hsa-mir-611, hsa-mir-612, hsa-mir-614, hsa-mir-615,
hsa-mir-616, hsa-mir-617, hsa-mir-619, hsa-mir-621, hsa-mir-622, hsa-mir-624, hsa-mir-625, hsa-mir-627, hsa-mir-628, hsa-mir-629, hsa-mir-630, hsa-mir-632, hsa-mir-633, hsa-mir-635, hsa-mir-636, hsa-mir-637, hsa-mir-638, hsa-mir-640, hsa-mir-641, hsa-mir-642a, hsa-mir-642b, hsa-mir-646, hsa-mir-647, hsa-mir-648, hsa-mir-650,
hsa-mir-652, hsa-mir-654, hsa-mir-655, hsa-mir-657, hsa-mir-658, hsa-mir-659, hsa-mir-660, hsa-mir-661, hsa-mir-662, hsa-mir-663a, hsa-mir-663b, hsa-mir-668, hsa-mir-671, hsa-mir-675, hsa-mir-708, hsa-mir-711, hsa-mir-718, hsa-mir-744, hsa-mir-758, hsa-mir-760, hsa-mir-765, hsa-mir-766, hsa-mir-767, hsa-mir-769, hsa-mir-873,
hsa-mir-874, hsa-mir-885, hsa-mir-922, hsa-mir-92b, hsa-mir-93, hsa-mir-933, hsa-mir-935, hsa-mir-938, hsa-mir-942, hsa-mir-944, hsa-mir-95, hsa-mir-96, hsa-mir-98, hsa-mir-99a, hsa-mir-99b
